# hypobetalipoproteinemia

Organism: Homo sapiens
Source: Rat Genome Database disease ontology annotations
Evidence codes: IAGP association of genotype and phenotype; IEP expression pattern

A hypolipoproteinemia characterized by permanently low levels of apolipoprotein B and LDL cholesterol resulting from an impaired ability to absorb and transport fats.

Genes annotated directly (4):
- APOC2 (apolipoprotein C2): IEP PMID:2242096
- PCSK9 (proprotein convertase subtilisin/kexin type 9): IAGP from ClinVar; IAGP from ClinVar PMID:11668641; IAGP from ClinVar PMID:12730697; 11 more
- LOC106560211: IAGP from ClinVar PMID:24503134
- APOB (apolipoprotein B): IAGP from ClinVar; IAGP from ClinVar PMID:11940084; IAGP from ClinVar PMID:1431583; 8 more | susceptibility, IAGP PMID:3473077

Further genes annotated to more specific terms (6):
ANGPTL3, DCDC2, LIPA, MTTP, PITPNA, SAR1B

Identifier: DOID:1390
Synonyms: familial hypobetalipoproteinemia; FHBL; hypo beta lipoproteinemia; hypo beta lipoproteinemias; hypobetalipoproteinemias
Parent terms: is a hypolipoproteinemia
Child terms with annotated genes: chylomicron retention disease (3); familial hypobetalipoproteinemia 2 (2); familial hypobetalipoproteinemia 1 (3); abetalipoproteinemia (2)
